Adult 2 7 Thion Et Al. 2018
Homo sapiens, Enrichr library MAGNET 2023

Set type: genes differentially expressed in disease samples or models against controls
Resource: https://magnet-winterlab.herokuapp.com/

Genes (740):
CHST8 SRSF9 ALG12 ST3GAL2 DLAT GXYLT1 CDKN2B SGSM3 TRIM66 FBXO30 ZFP2 RIN3 DNAJB4 ZFP3 AGL PCDHGA2 NDFIP2 NRIP1 TXNDC12 SMUG1 CHAT SPATA13 TLR3 DEDD PPM1K
ATG2B EEIG1 SNAPC3 MBIP LTB PHC2 CDK5RAP3 MYBPH HEMK1 MAP7 NUDT17 GFER CCDC117 DEXI PPM1D UBQLN1 SPATA18 TSR3 STK40 NCF4 CCDC106 STK16 ZDHHC4 MPLKIP SHROOM1
MALT1 UPK1B SLC22A7 ALDH1A1 TMEM17 IQCB1 PVT1 PLEKHA4 ISG20 CBX6 R3HDM2 LMAN1 METTL18 SETMAR EML6 TAF1A IL17RA RAB3GAP1 WDR44 SLC25A19 CDC14A PRKCD DNAJC25 YWHAH ILDR2
OSBPL10 N4BP2L2 GLCE ZFYVE19 ABI3 DHX33 RAD17 SLC2A5 BCKDHA VPS37B STAMBP UBQLN2 FCRLA EFNB1 BIK PTPN1 SIX5 NCF2 LYSMD1 EIF4E3 DCUN1D4 STX1A CMTR2 FAM114A2 MEGF11
ICE2 PYGO2 MAGEE1 BRPF1 IER5 ADAMTS16 TMEM81 KCNK9 ABHD15 HES1 ZC3H3 RAB3IP AKIRIN2 PIGH SPSB1 SNX11 GCNT3 INAFM2 NAT2 SLC5A7 MAP3K9 PLCG2 SLCO4A1 KIT FZD4
NOTCH1 SASH3 STK38L KDM4C QRSL1 SWT1 DOLPP1 POLR3F UBE2O SLC8B1 NPRL2 GON4L MAST4 ABHD14B TNFRSF10B DEDD2 CREM SMAD2 B4GALT4 ADAM18 NMT1 SMAD6 SLC25A16 FAM185A TRMT10A
ENDOD1 OTUD1 UTP23 FGR PNPO GIMAP5 HERPUD1 MFNG ITGA10 ENO4 TSR2 TNFSF13B DOK3 HHIPL2 UBE2H MLYCD GAL DNAAF3 AMZ1 GPR180 USP6NL CD19 SPSB2 ABCC5 ZBED5
TOMT SLC4A1 GDF9 CIZ1 TIAM1 SLC39A4 GATC VCPIP1 MAGI1 AKAP8 GMEB1 INIP HS3ST3B1 ZSWIM3 ZBTB39 BCLAF1 CASP9 PEX14 RASA3 RPN2 HECTD3 STK32A ANKRD46 MDP1 FAM53A
NR2C1 NAA16 TGM2 DNAJC4 EVL PRDM15 KDM1B ARID3B NADSYN1 MAML1 CCR6 RGS2 SIRT3 PRPF18 SENP8 TMEM39A PPP1R2 FHIP2B PELO PTP4A3 ME3 SYNC CRLF3 ANAPC11 TMEM71
RNF135 TRAF2 IGSF9 SEC16B TBCEL HP1BP3 LENG1 STAT6 GSAP HEXIM1 TMEM177 COQ2 RNF44 AGBL3 DISP1 RAG1 PECR TTC32 PHACTR4 AMIGO3 MON1A SLAIN2 CBLN3 SMPDL3B UBE3C
AASDH ANGPTL3 TMEM186 CATIP DND1 ZNF18 UBAC2 TMEM230 CD34 F8A1 HPS6 LENG9 REPIN1 SLC50A1 CHMP3 ATP6V1C2 RAMP1 RIPK2 METTL3 FXR2 RASSF1 AP4B1 ZNF235 NUDT22 PIK3CB
GTPBP3 CDK13 GORASP1 KCMF1 KLHL18 CATSPER2 RIC8B ALOX5 RBM4B LRP4 SCAP CDC42EP3 MCUR1 GYPA ITPR3 ILDR1 BRD2 PITHD1 CDKAL1 ZSCAN12 GCNT2 CKLF MTMR4 HOXB4 TTC9
TAF3 VPS54 CBX8 REC114 TTC4 VHL SNX18 RHOBTB2 ANKRD29 EFCAB6 STXBP4 FAM114A1 TPP2 CYB561D2 PIGC CCDC181 PHC1 NUDT7 CCDC88B ARHGEF12 WDR45 MAFB TBC1D19 INPP5E KLRD1
ZC3H10 CAMKK2 UNC13D ARHGEF33 RNASE6 TMEM219 IRF2BP1 RAB35 MAP2K2 KCNK12 BCKDHB IFFO2 VPREB1 TPTE ENPP5 CHN2 TATDN3 SRGN ADRA2A ZXDB TJP2 TRIM10 PNPLA6 YIPF4 GLRB
PRICKLE3 TSPAN4 MARF1 NR2E3 HSPB3 MXD1 HTRA3 TOP3A MED20 CCDC166 DNAJB9 CSK AFF4 RELB PTGS1 PUS3 DCTN4 SLC16A6 DENND2C THRSP SYVN1 PPP1R18 CUL1 GBA2 SPCS3
PAIP2 SH2B3 FBXL14 TBC1D8 ATXN1L SLC5A5 TMOD3 PHOSPHO2 SIN3B SNX20 PDP2 EPN2 MAT2A PGM3 CD79A TMEM185B DMTN HMX3 AKAP5 THEM6 PRG4 RRAS2 ATE1 MAGEB3 CWF19L2
ZBTB14 SIMC1 XKR9 FBXO42 ARV1 CCDC112 PEX11B MNMIP1 ANAPC2 PWWP2A PTK2B BAG3 FSCN1 PRPF39 ARHGAP29 NLK SSPOP ABHD1 STBD1 CCDC71 TTN IKZF5 DUSP11 KLK8 SECISBP2
USP36 SFXN4 RBM12 ASB2 POFUT3 ANAPC10 TAX1BP1 NRM ZDHHC5 PPARD TTC13 CEP135 AMER2 ADPRH COX6A2 ITPK1 VPREB3 IRF2 ZBTB26 HMGCL PTCRA JAM3 RAB43 THBS2 XKR8
ABCB5 LCN10 DAPP1 GLUL TMEM109 SPNS3 PHF13 POU2AF1 FBXL17 TEFM FOXO1 CCDC137 AVPR1B CFAP61 CST7 SDS B3GALT6 SLC17A2 ARPC5L FST VRK3 UQCC1 PHOX2A ZSWIM1 LAPTM4B
TRIM56 XBP1 FBXO25 OVCA2 ACADVL GMPR2 BACE1 AARS1 MIER2 MOB3C TOM1L2 AIM2 GALNT12 DCAF11 SEC14L2 NFKBIB FGGY IFNA6 NUDT6 CCDC12 LAT2 TMCO6 HACE1 CAPN10 RAD52
OGFOD1 ZNF394 STAM RRAD ZDHHC7 EXOG STK11IP FNTA CIAO1 ERMAP SLC25A2 ERF TMCO1 PUM1 MIER3 ITPKC SUOX GNGT2 ATXN7L2 CGRRF1 CCNB3 SURF4 PJA2 PDIA5 PTRH2
IL27RA CGGBP1 BTBD3 JADE1 TEX261 NSUN4 YIPF1 GNPDA2 ATP10D ETV2 MAP10 KANSL1 RAD9B UNC119B PGBD1 TIFA PPM1F SYT15 MDM2 LY6D TNFAIP1 SBNO2 NUB1 PSME2 DNAJB1
TIA1 ZNF496 EDRF1 ZNF148 COMTD1 PCNX1 TSACC UFSP1 PHF7 RFESD SNAPC1 FAM89A TFB2M CHST11 SLAMF8 EPC2 FRA10AC1 SHARPIN VASP PARP3 GOLGA2 MYLIP IQCC CBLB PRRC2B
FLOT1 PPTC7 PAN3 METTL21A STAP1 KBTBD7 TTC7A PDCD10 FBXO6 ATL3 AMT STXBP5 TTBK2 ZFX PRKD2 YTHDF1 TMEM129 ERICH2 WDR48 MTMR12 VAMP1 DERL2 YEATS4 CTNNAL1 S1PR5
DCUN1D2 SMAD4 SLC35A1 PES1 TNS4 FYCO1 OXR1 POMGNT2 GIMAP1 SNX16 OSGEPL1 PDZD8 NUPR1 NIT1 TMEM150C UBTD1 RSAD1 ENO3 PIP4K2C SPPL3 GNAT1 SPACA1 ZBP1 ADCY8 MEPCE
GCA MYLK3 BBS2 ZKSCAN3 ADIPOR2 NAA30 MUL1 SLC25A45 TCAP DNAJC24 ENG ZSCAN5B PRDM1 KIF21B CLDN19 YTHDF2 PRR14 EXOC8 IL6 PNRC1 TPD52L2 MAPRE2 FGFR4 MTG2 PAPOLG
LASP1 EXO5 ARHGEF18 NARF MSL2 PACSIN2 TMEM128 CBFA2T3 OTUD7B EXTL2 PLB1 FEZ2 TFCP2 PCMTD2 HDLBP GUCY2GP UROS POLR2E PIEZO2 ACTL9 PLA2G12A INTS12 DHX30 MRM1 ACER3
SULT6B1 USP38 CSNK1G3 RBM43 GHITM ZFAND3 RGS9BP MBTD1 MAF1 RNF139 RALGAPB COL15A1 PDCD7 TSPYL2 NAALAD2 SLC27A3 MZB1 NDUFAF7 TSPYL3 PPIP5K1 POLG2 ARID1A TSPAN14 ACHE DLEU2
OTUD5 AHSA2P YTHDF3 SLC12A3 ANKRD44 ST7L CFAP97 CHD8 HTR1F EDAR CHSY1 PBXIP1 OSBPL3 P4HA1 TMEM175 FN3K AKTIP RBM48 TFAM EIF2AK3 SLU7 JADE2 HGH1 SFTPD ESR1
GMCL1 PKNOX1 SLC5A10 TRA2A BBS10 TAF1C SOX15 CTRL YJU2B ARMC7 PDIK1L SH3TC1 GUCD1 KBTBD4 TMEM237
